Transcription factor: ZNF518A (zinc finger protein 518A)
Species: Homo sapiens
Database: ChEA3 tissue library, other lower GI
Content: genes co-expressed with the factor in samples of this tissue

Co-expressed genes (300):
CASP8AP2 HAPSTR1 FAM91A1 ZNF550 GNRHR SLC30A5 ZNF267 ZNF761 LRRC8B RP11-815J4.6 AC007875.2 CTD-2083E4.5 SCAMP1 ZNF512 PARG OR2C3 ANKRD18DP SEPTIN14P19 RP11-496H1.1 MRPS31P5 SMG1P6 BMS1P1 MRPS31P4 PARGP1 YTHDF3
DONSON RP11-266K4.1 RP11-295P9.13 SMAD1 VDAC1P8 AC007326.1 LINC03124 TAS2R12P AC092835.2 FAM90A2P SUGT1P1 SEC22B AC009120.3 FAM91A3P RP11-726G1.1 LRRC37A6P CC2D2B RPL23AP81 CEP164P1 CTD-2116N17.1 MAL2 RP4-777O23.3 WEE2 RP11-206L10.8 RP1-152L7.5
AC068279.3 RP11-495P10.10 ZNF101P2 ALG1L2 MGAT2 RP11-553K23.2 RP11-504P24.3 STAT4 ALG10 RPL30P2 BEND3P1 AC098826.5 GPN1 ENPP7P8 BMS1P2 RPSAP41 SMURF2 CDH9 RP11-611O2.3 LRRC7 RP11-1305N21.3 C3orf38 CTC-459F4.6 NBPF1 RRN3P2
PLGLB2 ZFP90 BX004987.1 GXYLT1P4 RP11-43F13.1 PPP1R2 RP11-146B14.1 RP11-848G14.2 RP5-1173I20.1 OVOS2P CERS6 GPR65 CTC-527H23.1 RP11-453E17.3 RP11-15B24.5 RPL23AP17 MYOT PRIM2 LRRC37BP1 OBI1 CR848007.2 SUGT1P3 SMURF2P1 CSNK1G1 CTD-2649C14.1
AC016582.2 TMC3 TPTE2 SMIM35 ANKRD18CP RP11-1396O13.1 AC002429.5 ULK4P2 RP11-50E11.2 NT5C1B LDHAL6B COCH ZP3RP XX-CR54.1 CTD-2313N18.7 UHRF2P1 GLYATL1P1 RNY4P13 ZNF705EP RPL23AP30 MYO1H RP11-119D9.4 RP11-27I1.4 UBE2L4 AC007283.4
CCDC150P1 RP11-275F13.3 PHB1P12 CD99P1 BP-2189O9.2 METTL21EP TTN RP11-128B16.5 AC010547.9 CD101 NFATC3 SNX18P3 RP11-55J15.2 FAR2P4 KRT17P4 FUT4 SCG3 RP11-369J21.13 CD96 DEFB109A RP11-308D16.2 TSLP UBE2Q2P6 DEFB109D RP11-23J9.7
DCP1A RP11-303G3.6 RBBP4P2 KHDRBS2 RP11-248C1.3 OOSP1 AF011889.5 RP11-702H23.2 PLGLB1 KDM4E POLR1HASP RP11-1023L17.1 CASP1P2 AC144568.4 RP11-497H16.7 RP11-550I24.3 KIZ EAF1 FBXL13 RCAN3 CDRT15 PRSS51 ENPP7P4 KRT18P31 KCNJ10
RP11-481A20.10 EIF2AK3 ZNF831 ZNF718 AP1B1P1 SNRPCP4 CCDC196 RP11-262H14.11 ARHGAP11B ESRRAP2 RP11-83J16.3 OR2A1 ZNF23 PGBD4P3 RP5-901A4.4 TTC6 RSU1P3 LINC00431 DGKK UOX GCOM1 TEX12 ZNF337 OR5BK1P KLRA1P
RP11-756A22.7 RP11-144C15.1 TRGV7 CTD-2547E10.6 CALHM6 BMS1 HCG27 UBE2L2 ACSM4 GPR61 MRPS6P2 IMPA1P1 FAM184B ZNF839P1 RP11-62H7.3 DEFB109B SNX18P26 OR52H2P RP11-215A19.2 NLRP3P1 CTD-2285G11.1 OR56B4 NUTM2D AP002884.2 RP11-382B18.5
RP11-403I13.4 RBBP4P1 HNRNPA1P17 CHRNB2 ENPP7P2 KRTAP5-11 CTC-250P20.2 CCDC179 C1QTNF9 HMGN2P28 NDUFV2P1 BP-2171C21.2 RFPL3S RP5-1021I20.4 ZNF322 RP11-345F18.1 TCAF2P1 PKD1L3 RP11-100G15.12 ANKRD62P1 CRHBP RP11-885B4.2 FGF14 RP11-576N17.3 ANO5
SEC16B RPS21P4 BTG1P1 ACKR5 PARP4P3 RPL23AP18 GAN GOLGA8M PTPRQ BMS1P3 FMO2 ADAM20P1 NBPF5P LRRC37A15P RP11-402G3.5 SPTLC1P1 AC130709.1 RP11-236F9.2 RIOX1 GANC OR2A42 ATXN3L RP11-84A14.6 RP13-228J13.10 RP11-403I13.9
RP11-18B3.2 ULK4P1 TRGV8 HMGN2P20 DIP2C-AS1 OR5BT1P XX-FW81066F1.2 PDZK1P1 KRT18P63 RP5-1059H15.1 RP11-348H3.4 MRPL35P2 HNRNPA1P62 RPL23AP1 AC007228.8 CARINH LRRC77P HNRNPA1P7 AKR1C8 OR8B7P RP11-64D22.5 ZNF57 RP5-937E21.8 PCBP2P1 BMS1P7
